GO term: interleukin-3-mediated signaling pathway
Species: Sus scrofa
Database: Gene Ontology annotations
Description: The series of molecular signals initiated by interleukin-3 binding to its receptor on the surface of a target cell, and ending with the regulation of a downstream cellular process, e.g. transcription.
Identifier: GO:0038156
Synonyms: IL-3-mediated signaling pathway; interleukin-3-mediated signalling pathway
Parent terms: is a cytokine-mediated signaling pathway
Aspect: biological process
Evidence codes: IBA biological aspect of ancestor; IEA electronic annotation; ISS sequence or structural similarity

Genes annotated directly (5):
- FCER1G (Fc epsilon receptor Ig): involved in, ISS; IEA
- CSF2RB (colony stimulating factor 2 receptor subunit beta): involved in, IBA; IEA
- JAK2 (Janus kinase 2): involved in, IEA
- SYK (spleen associated tyrosine kinase): involved in, IEA; ISS
- STAT5A (signal transducer and activator of transcription 5A): involved in, IEA
